positive regulation of keratinocyte apoptotic process
Sus scrofa, Gene Ontology annotations

Any process that activates or increases the frequency, rate or extent of keratinocyte apoptotic process.

Identifier: GO:1902174
Synonyms: up regulation of keratinocyte apoptotic process; up-regulation of keratinocyte apoptotic process; upregulation of keratinocyte apoptotic process
Parent terms: is a regulation of keratinocyte apoptotic process; is a positive regulation of epithelial cell apoptotic process
Regulates: positively regulates keratinocyte apoptotic process
Aspect: biological process
Evidence codes: IEA electronic annotation

Genes annotated directly (2):
- SFRP4 (secreted frizzled related protein 4): involved in, IEA
- PIAS4 (protein inhibitor of activated STAT 4): involved in, IEA
